Organism: Mus musculus
Source: Alliance of Genome Resources curated wild-type expression
Aspect: anatomical structure

Genes expressed here (171):
- Abca1: (TS15, RNA in situ) PMID:29555813
- Add3: (TS15, RNA in situ) PMID:29555813
- Amer1: (TS15, RNA in situ) PMID:20503382
- Aplnr: (TS15, RNA in situ) PMID:29555813
- Arg1: (TS15, RNA in situ) PMID:29555813
- Arl4a: (TS15, RT-PCR) PMID:12781685
- Arl4d: (TS17, RNA in situ) PMID:40140914
- Axin2: (TS19, RNA in situ) PMID:15511637; (TS17, RNA in situ) PMID:19268448; 4 more
- Baz2a: (TS15, RT-PCR) PMID:12781685
- Bcat2: (TS15, RT-PCR) PMID:19268448
- Bmp4: (TS15, RNA in situ) PMID:28705896
- Bnip3: (TS17, RNA in situ) PMID:15979417
- Btg2: (TS20, RNA in situ) PMID:15542835; (TS19, RNA in situ) PMID:15542835; 2 more
- Cav1: (TS15, RT-PCR) PMID:12781685
- Cdh2: (TS15, RNA in situ) PMID:7750650
- Cdh3: (TS17, RNA in situ) PMID:15805154; (TS19, RNA in situ) PMID:15805154
- Cdk12: (TS15, RNA in situ) PMID:24999027
- Cdk13 (cyclin dependent kinase 13): (TS15, RNA in situ) PMID:24999027
- Cdx2: (TS15, immunohistochemistry) PMID:8573715
- Cdx4 (caudal type homeobox 4): (TS15, RNA in situ) PMID:19268448; (TS15, immunohistochemistry) PMID:7902125
- Cer1: (TS19, RNA in situ) PMID:9431803; (TS17, RNA in situ) PMID:12620991
- Chst7: (TS15, RNA in situ) PMID:29555813
- Cited1: (TS15, RNA in situ) PMID:12781685; (TS15, RNA in situ) PMID:9533950; 2 more
- Clstn2: (TS19, RNA in situ) PMID:15511637
- Col2a1: (TS15, RNA in situ) PMID:8405667
- Daam2: (TS20, RNA in situ) PMID:15533824
- Dact1: (TS15, RNA in situ) PMID:16278878; (TS15, RNA in situ) PMID:17013874; 1 more
- Dll1: (TS16, RNA in situ) PMID:15469977; (TS19, immunohistochemistry) PMID:21147753; 22 more
- Dll3: (TS17, RNA in situ) PMID:12620991; (TS19, immunohistochemistry) PMID:21147753; 6 more
- Dmrt2: (TS15, RNA in situ) PMID:12609607
- Dusp4: (TS17, immunohistochemistry) PMID:21632822
- Dusp6: (TS20, RNA in situ) PMID:12128234; (TS15, RNA in situ) PMID:12128234; 2 more
- Efna3 (ephrin A3): (TS15, RNA in situ) PMID:16466970
- Efnb2: (TS15, RNA in situ) PMID:11133162
- Eogt: (TS15, RNA in situ) PMID:29555813; (TS15, RNA in situ) PMID:19268448
- Epha1: (TS17, RNA in situ) PMID:16466970; (TS19, RNA in situ) PMID:16466970; 2 more
- Epha4: (TS15, RNA in situ) PMID:11133162; (TS15, RNA in situ) PMID:1295734; 3 more
- Ets2: (TS19, RNA in situ) PMID:15511637
- Etv5: (TS15, RNA in situ) PMID:11578874; (TS19, RNA in situ) PMID:15511637
- Ezh1: (TS15, RT-PCR) PMID:12781685
- Fabp7: (TS17, RNA in situ) PMID:40140914
- Fam181b: (TS17, RNA in situ) PMID:26407640; (TS15, RNA in situ) PMID:26407640
- Fbn2: (TS15, RNA in situ) PMID:29555813
- Fgf17: (TS17, RNA in situ) PMID:9651520
- Fgf18: (TS17, RNA in situ) PMID:11262239; (TS17, RNA in situ) PMID:9651520
- Fgf8: (TS15, RNA in situ) PMID:19660449; (TS17, RNA in situ) PMID:9651520
- Fgf9: (TS15, RNA in situ) PMID:10474167; (TS20, RNA in situ) PMID:10474167
- Firre: (TS17, RNA in situ) PMID:31723143; (TS20, RNA in situ) PMID:31723143; 1 more
- Fn1 (fibronectin 1): (TS17, RNA in situ) PMID:9022061; (TS15, RNA in situ) PMID:9022061
- Foxb1: (TS15, RNA in situ) PMID:8306889
- Foxc1: (TS15, RNA in situ) PMID:9126297; (TS15, knock-in reporter) PMID:9635428; 1 more
- Foxc2: (TS15, RNA in situ) PMID:10364424; (TS17, RNA in situ) PMID:10364424
- Foxd2: (TS15, RNA in situ) PMID:9510020
- Foxn2: (TS17, RNA in situ) PMID:12351180
- Frzb: (TS15, RNA in situ) PMID:10654605
- Fscn1: (TS15, RNA in situ) PMID:15465486
- Fst: (TS15, RNA in situ) PMID:7600958
- Fzd1: (TS15, RNA in situ) PMID:10559494
- Fzd7: (TS15, RNA in situ) PMID:10559494; (TS17, RNA in situ) PMID:10559494
- Gadd45g: (TS15, RNA in situ) PMID:21843656; (TS17, RNA in situ) PMID:21843656
- Gfpt1: (TS15, RT-PCR) PMID:12781685
- Golga2: (TS15, immunohistochemistry) PMID:21147753
- Gpr15lg: (TS15, RNA in situ) PMID:19268448
- Greb1: (TS15, RNA in situ) PMID:29555813
- Greb1l: (TS15, RNA in situ) PMID:29555813
- Hes5: (TS19, RNA in situ) PMID:20346937; (TS19, RNA in situ) PMID:14960495; 3 more
- Hes7: (TS20, RNA in situ) PMID:11260262; (TS19, RNA in situ) PMID:20346937; 7 more
- Hey1: (TS15, RNA in situ) PMID:10415358; (TS15, RNA in situ) PMID:10588864
- Hey2: (TS15, RNA in situ) PMID:10415358
- Heyl: (TS15, RNA in situ) PMID:10588864; (TS15, RNA in situ) PMID:11044625; 2 more
- Hipk2: (TS15, RNA in situ) PMID:16537918
- Hnrnpl: (TS15, RT-PCR) PMID:19268448
- Hnrnpu: (TS15, RNA in situ) PMID:14613977
- Hoxa1: (TS15, RNA in situ) PMID:1673098
- Hoxb1: (TS15, RNA in situ) PMID:1673098
- Hoxb13: (TS19, RNA in situ) PMID:30661984
- Hoxb6: (TS15, RNA in situ) PMID:26718008
- Hoxc13: (TS19, RNA in situ) PMID:30661984; (TS17, RNA in situ) PMID:30661984
- Hoxd13: (TS15, RNA in situ) PMID:1685889
- Ifitm1: (TS15, RNA in situ) PMID:29555813
- Igsf8: (TS15, RNA in situ) PMID:12595239
- Ipo8: (TS15, RT-PCR) PMID:12781685
- Ism1: (TS15, RNA in situ) PMID:29555813
- Itga5: (TS15, RNA in situ) PMID:15366018
- Jag1: (TS15, RNA in situ) PMID:16412699
- Lama1: (TS19, RNA in situ) PMID:15511637
- Lamp1: (TS15, immunohistochemistry) PMID:21147753
- Ldb1: (TS15, RT-PCR) PMID:12781685
- Lef1: (TS19, RNA in situ) PMID:15511637
- Lfng: (TS15, RNA in situ) PMID:19268448; (TS15, RNA in situ) PMID:15822856; 15 more
- Lhfpl2: (TS15, RNA in situ) PMID:29555813
- Limch1: (TS15, RNA in situ) PMID:19268448
- Lpar1: (TS15, RNA in situ) PMID:18924241; (TS17, RNA in situ) PMID:18924241
- Lrrtm3: (TS18, RNA in situ) PMID:16860615; (TS16, RNA in situ) PMID:16860615
- Magi1: (TS17, RNA in situ) PMID:40140914
- Mapk1: (TS17, immunohistochemistry) PMID:21632822
- Mapk3: (TS17, immunohistochemistry) PMID:21632822
- Meg3: (TS21, knock-in reporter) PMID:9626496; (TS17, knock-in reporter) PMID:9626496; 3 more
- Meox1 (mesenchyme homeobox 1): (TS15, RNA in situ) PMID:16267823; (TS15, RNA in situ) PMID:9490412
- Mesp1 (mesoderm posterior 1): (TS15, RNA in situ) PMID:9739106; (TS15, RT-PCR) PMID:9739106
- Mesp2: (TS17, RNA in situ) PMID:12620991; (TS17, RNA in situ) PMID:11133162; 20 more
- Mest: (TS15, RT-PCR) PMID:12781685
- Mib1: (TS15, RNA in situ) PMID:16061358
- Mir107: (TS15, RNA in situ) PMID:20558326
- Mpzl2: (TS16, RNA in situ) PMID:17362876
- Msgn1: (TS18, RNA in situ) PMID:17668009; (TS19, RNA in situ) PMID:18563087; 6 more
- Myocd: (TS15, RNA in situ) PMID:29555813
- Nab1: (TS15, RT-PCR) PMID:12781685
- Nbl1: (TS15, RNA in situ) PMID:9831647
- Nkd1: (TS19, RNA in situ) PMID:15511637; (TS17, RNA in situ) PMID:15511637
- Nkd2: (TS19, RNA in situ) PMID:15511637
- Notch1: (TS15, RNA in situ) PMID:9545534; (TS15, RNA in situ) PMID:9739106; 18 more
- Nrarp: (TS15, RNA in situ) PMID:11783997; (TS15, RNA in situ) PMID:19268448; 2 more
- Nupr1: (TS15, RT-PCR) PMID:12781685
- Ociad1: (TS15, RNA in situ) PMID:12889067
- P3h2: (TS15, RNA in situ) PMID:18798549
- Palld: (TS17, RNA in situ) PMID:18924229; (TS19, RNA in situ) PMID:18924229; 1 more
- Pax3: (TS15, RNA in situ) PMID:11029008; (TS15, RNA in situ) PMID:26237517; 2 more
- Pax7: (TS15, RNA in situ) PMID:10079229
- Pax9: (TS15, RNA in situ) PMID:10804169
- Pcdh19: (TS15, RNA in situ) PMID:16682261; (TS17, RNA in situ) PMID:16682261
- Pcdh8: (TS17, immunohistochemistry) PMID:28087631; (TS19, RNA in situ) PMID:11973278; 1 more
- Pdgfra (platelet derived growth factor receptor, alpha polypeptide): (TS17, RNA in situ) PMID:15979417
- Pdzrn3: (TS19, RNA in situ) PMID:15511637
- Peli3: (TS17, RNA in situ) PMID:40140914
- Pgm5: (TS15, RNA in situ) PMID:29555813
- Pkdcc: (TS15, RNA in situ) PMID:19268448
- Rarg (retinoic acid receptor, gamma): (TS15, RNA in situ) PMID:12486767
- Rflna: (TS15, RNA in situ) PMID:29555813
- Rftn1: (TS17, RNA in situ) PMID:40140914
- Rhpn2: (TS15, RNA in situ) PMID:19268448
- Ripply1: (TS17, RNA in situ) PMID:20346937; (TS20, RNA in situ) PMID:20346937; 2 more
- Ripply2 (ripply transcriptional repressor 2): (TS19, RNA in situ) PMID:17531978; (TS17, RNA in situ) PMID:17360776; 7 more
- Ror2: (TS15, RNA in situ) PMID:11429290; (TS17, RNA in situ) PMID:11429290; 1 more
- Rspo3 (R-spondin 3): (TS15, RNA in situ) PMID:26237517
- S1pr3: (TS19, RNA in situ) PMID:18924241; (TS15, RNA in situ) PMID:29555813; 2 more
- S1pr5: (TS19, RNA in situ) PMID:18924241; (TS17, RNA in situ) PMID:18924241; 3 more
- Sall1: (TS15, RNA in situ) PMID:14613977
- Sall4: (TS19, RNA in situ) PMID:12826753; (TS17, RNA in situ) PMID:12826753; 1 more
- Selenop: (TS15, RT-PCR) PMID:12781685
- Sfrp1: (TS15, RNA in situ) PMID:10654605
- Sfrp2 (secreted frizzled-related protein 2): (TS15, RNA in situ) PMID:10654605
- Shroom3: (TS15, RNA in situ) PMID:29555813
- Sin3b: (TS15, RT-PCR) PMID:12781685
- Six1: (TS15, RNA in situ) PMID:7720577
- Slc35a3: (TS15, RNA in situ) PMID:37053259
- Slc35a5: (TS15, RT-PCR) PMID:12781685
- Snai1: (TS15, RNA in situ) PMID:28893950
- Sp5 (trans-acting transcription factor 5): (TS15, RNA in situ) PMID:11071760
- Spred2: (TS17, knock-in reporter) PMID:20882678
- Spry1: (TS15, RNA in situ) PMID:10498682
- Spry2: (TS15, RNA in situ) PMID:10498682
- Spry4: (TS17, RNA in situ) PMID:29964027; (TS17, RNA in situ) PMID:10330503; 4 more
- T: (TS21, RNA in situ) PMID:30661984; (TS15, RNA in situ) PMID:17937396; 5 more
- Tbx6: (TS19, immunohistochemistry) PMID:20346937; (TS19, RNA in situ) PMID:20346937; 8 more
- Tcf15: (TS15, RNA in situ) PMID:17937396; (TS15, RNA in situ) PMID:9490412; 1 more
- Tes: (TS18, knock-in reporter) PMID:17937400; (TS15, knock-in reporter) PMID:17937400
- Tle3: (TS15, RNA in situ) PMID:8645603
- Tnfrsf19 (tumor necrosis factor receptor superfamily, member 19): (TS15, RT-PCR) PMID:12781685; (TS15, RNA in situ) PMID:12781685; 1 more
- Tpm1: (TS15, RNA in situ) PMID:29555813
- Trim28: (TS15, RNA in situ) PMID:14613977
- Uncx: (TS15, RNA in situ) PMID:17937396
- Vcan: (TS15, RNA in situ) PMID:9486530
- Vtn: (TS15, RNA in situ) PMID:29555813
- Vwa2: (TS17, RNA in situ) PMID:40140914
- Wnt3a: (TS17, RNA in situ) PMID:19185060; (TS15, RNA in situ) PMID:19185060
- Yaf2: (TS16, RNA in situ) PMID:14557078
- Zfp217: (TS15, RT-PCR) PMID:12781685
- Zfp62: (TS15, RNA in situ) PMID:8808410
- Zic2: (TS17, immunohistochemistry) PMID:17490632; (TS17, RNA in situ) PMID:17490632
- Zic3: (TS17, RNA in situ) PMID:17490632; (TS17, immunohistochemistry) PMID:17490632; 1 more

Structure: tail unsegmented mesenchyme
Identifier: EMAPA:16752
Parent terms: is a unsegmented mesenchyme; part of tail paraxial mesenchyme
